# heme catabolic process

Organism: Candida albicans SC5314
Source: Gene Ontology annotations
Aspect: biological process
Evidence codes: IBA biological aspect of ancestor

The chemical reactions and pathways resulting in the breakdown of heme, any compound of iron complexed in a porphyrin (tetrapyrrole) ring.

Genes annotated directly (1):
- HMX1 (Hmx1p): involved in, IBA

Identifier: GO:0042167
Synonyms: haem catabolic process; haem catabolism; heme breakdown; heme catabolism; heme degradation
Parent terms: is a porphyrin-containing compound catabolic process; is a heme metabolic process; is a pigment catabolic process
